# Paragonimiasis

Organism: Homo sapiens
Source: Harmonizome dataset DISEASES Text-mining Gene-Disease Association Evidence Scores 2025
Set type: disease
Association: gene-disease associations from automated text-mining of biomedical literature
Measurement: association by text-mining

A parasitic helminthiasis infectious disease that involves parasitic infection by flukes of the genus Paragonimus. In the acute phase, the symptoms are diarrhea, abdominal pain, fever, cough, urticaria, hepatosplenomegaly, pulmonary abnormalities, and eosinophilia. Pulmonary manifestations include cough, expectoration of discolored sputum, hemoptysis, and chest radiographic abnormalities. Various organs like brain, spleen and liver can be infected. (Human Disease Ontology, DOID_10699)

Genes (49):
- CTSF (cathepsin F)
- CRACR2B (calcium release activated channel regulator 2B)
- CTSL (cathepsin L)
- PIMREG (PICALM interacting mitotic regulator)
- PRSS16 (serine protease 16)
- PSAPL1 (prosaposin like 1)
- IL5 (interleukin 5)
- ADA (adenosine deaminase)
- MTFR2 (mitochondrial fission regulator 2)
- PRR3 (proline rich 3)
- RASEF (RAS and EF-hand domain containing)
- PSAP (prosaposin)
- CRACR2A (calcium release activated channel regulator 2A)
- PXDNL (peroxidasin like)
- PXDN (peroxidasin)
- PRB2 (proline rich protein BstNI subfamily 2)
- CES2 (carboxylesterase 2)
- RNASE3 (ribonuclease A family member 3)
- CAPS (calcyphosine)
- RNASE2 (ribonuclease A family member 2)
- RAB8B (RAB8B, member RAS oncogene family)
- ALB (albumin)
- PRDX2 (peroxiredoxin 2)
- CES1 (carboxylesterase 1)
- PGK2 (phosphoglycerate kinase 2)
- CTSB (cathepsin B)
- NAP1L1 (nucleosome assembly protein 1 like 1)
- CRP (C-reactive protein)
- RRAGB (Ras related GTP binding B)
- ADCY7 (adenylate cyclase 7)
- SLC44A1 (solute carrier family 44 member 1)
- PRTN3 (proteinase 3)
- RAB11B (RAB11B, member RAS oncogene family)
- CD4 (CD4 molecule)
- AAR2 (AAR2 splicing factor)
- IFNG (interferon gamma)
- CFAP70 (cilia and flagella associated protein 70)
- TPI1 (triosephosphate isomerase 1)
- PSKH1 (protein serine kinase H1)
- FIP1L1 (factor interacting with PAPOLA and CPSF1)
- CTSS (cathepsin S)
- SPTB (spectrin beta, erythrocytic)
- CSF2 (colony stimulating factor 2)
- CEACAM5 (CEA cell adhesion molecule 5)
- CST2 (cystatin SA)
- CELA3B (chymotrypsin like elastase 3B)
- ADCY3 (adenylate cyclase 3)
- CCL17 (C-C motif chemokine ligand 17)
- MXI1 (MAX interactor 1, dimerization protein)
